Organism: Homo sapiens
Source: ChEA3, ARCHS4 co-expression library
Content: the 300 genes whose expression follows the factor's most closely across public RNA-seq samples

Co-expressed genes (300):
PCNX2, CDKL1, RPS3AP46, HMGN1P14, PDGFA, MTHFD2P1, SULT1A1, BCDIN3D, RNASEH2B, DCUN1D3, LRRC37A, TTC39C, GPR85, ZNF66, SCUBE1, PCDHB1, PGBD4, RAB12, CD47, BROX, TRIM72, ZNF688, HECA, ALG14, SLC30A7,
RSRC1, KLLN, GDPGP1, ZSWIM1, GPR35, UBTFL9, TOR1AIP2, PTGIR, SLC60A2P1, PPM1N, MYO3B, TLK1, RPGRIP1, EMX2, RHD, SENP2, BAG4, TIAL1, VDAC1P8, SUZ12P1, ABCE1, LCLAT1, EXOSC6, MBNL1, EIF4E,
GPATCH2, TMEM33, CACNA1A, RRP15, MIER1, BCL10, ADNP, SET, HNRNPH1, MARVELD2, WNT3, EFR3B, CNR2, GRINA, NUP155, ZNF578, ARF6, HNRNPA1P54, PPP1CB, FAM76A, NUDT19, RO60, CAPZA1, ZNF333, ZNF121,
FMR1, CYCSP35, HTATSF1P1, PPARA, NABP1, SFI1, TMTC3, CCNC, BPNT1, GPLD1, SHOX, NAA15, PPIL6, CNOT9, UBTFL11, GBP1P1, NOG, SERAC1, ERCC4, RPL7P46, LYPD4, PCNP, TRAPPC3L, ZNF414, PDE11A,
ANP32E, SLC25A48, DPPA4, RPS2P45, ATN1, CD81, LSM12, RAD52, ARHGEF10, EIF2S3, CDC42BPB, PARD6B, SENP5, MOB1A, WDR36, ACADVL, OTULIN, GRAP2, NUP50, SPATA4, CD226, USF1, RGS18, MMS22L, SRSF6,
ZNF100, WHAMMP3, ZNF284, PDE12, DAB2IP, CSNK1A1, ZNF26, PLEKHA3, ZNF652, WHAMMP2, H2AC6, CPSF2, NUCB1, RAD54L2, LIN7C, AK4P5, SCLY, GCM1, PTOV1, MAP3K7CL, RAB21, TRIM41, BNIP2, ZBTB20, BTBD7P1,
TRIM59, DNMT3A, PHC3, GNB2, NT5C3A, NTNG1, SAR1A, NECTIN2, DAPP1, CLSTN1, ZNF268, BEND2, POU2F3, TRA2A, PLXNB2, SYT14, MIMS1, RGS10, RPSAP48, MEMO1, CLPTM1, NFE2L1, CEP43, TFAP4, ADRB1,
FBXL17, CNOT7, CYSLTR1, APOOL, PAFAH1B2, TUBB1, CAVIN2, FKBP9P1, DCK, PLXNB1, THUMPD1, GAN, LIMS1, AFMID, CXCR2P1, CCR4, CLN5, HELB, DDR1, CNOT6L, SRGAP2B, G3BP1, PLA2G12A, SDF4, SKIL,
MARCKSL1P2, TMX1, SLITRK5, NMD3, TOX4, AEBP2, ZNF320, MAX, DDX11L9, MRPL42, DIS3, ZNF562, TMPO, TNRC6B, BTN3A2, ABR, PPIAL4G, ZNF493, SNAP23, UBE2W, MLF2, TRAPPC2, PIAS2, POLR3KP2, SORBS3,
RRBP1, ASB3, THAP5, ALG10B, MTO1, PFKL, APP, INTS6, MGA, ZNF557, ZNF891, CDC42SE2, MTSS2, ATP6V0C, TTC7B, VSIG10, DDX11L10, NOL9, TBL1XR1, TREML1, DCUN1D1, CCNDBP1, ZNF70, SH3BGRL2, TMEM259,
CACUL1, PTEN, GAA, MRE11, NUP43, TRIM38, CHMP4B, MINK1, DNAJB2, PPP6R3, SHISA9, NOCT, GDI1, HAUS5, KIF2A, ATP6AP1, OR8V1P, FBXO48, WDPCP, RREB1, ZFX, RAP2C, AKT1, SYF2P1, RPS6KA6,
SPATA17, PPP1R12C, ATL3, DCP2, PIP5K1C, DNAJB5P1, RAP2B, CIC, ZNF451, ABHD12, ITPK1, SKA1, DMAC2L, DAW1, MAP7D1, GDAP2, MTCYBP9, CNOT12, PLEKHM2, PRKCSH, TRA2B, HACD4, ZC3HAV1, TMEM63B, NIFKP4

Transcription factor: DR1 (down-regulator of transcription 1)
